GO term: nucleolus
Species: Candida dubliniensis CD36
Database: Gene Ontology annotations
Description: A small, dense body one or more of which are present in the nucleus of eukaryotic cells. It is rich in RNA and protein, is not bounded by a limiting membrane, and is not seen during mitosis. Its prime function is the transcription of the nucleolar DNA into 45S ribosomal-precursor RNA, the processing of this RNA into 5.8S, 18S, and 28S components of ribosomal RNA, and the association of these components with 5S RNA and proteins synthesized outside the nucleolus. This association results in the formation of ribonucleoprotein precursors; these pass into the cytoplasm and mature into the 40S and 60S subunits of the ribosome.
Identifier: GO:0005730
Parent terms: is a intracellular membraneless organelle; part of nuclear lumen
Child terms with annotated genes: RNA polymerase I transcription regulator complex (2); nucleolar ribonuclease P complex (1); RNA polymerase I complex (3); nucleolar chromatin (2)
Aspect: cellular component
Evidence codes: IEA electronic annotation

Genes annotated directly: located in, IEA (24):
- CD36_09090 (uncharacterized protein)
- CD36_10400 (cleavage polyadenylation factor subunit)
- CD36_19660 (pumilio-family RNA binding domain-containing protein)
- CD36_21150 (uncharacterized protein)
- CD36_24100 (ubiquitin-specific protease)
- CD36_54750 (protein-lysine N-methyltransferase)
- CD36_70460 (uncharacterized protein)
- CD36_86080 (uncharacterized protein)
- CKA1 (casein kinase 2 catalytic subunit)
- CLB2 (B-type cyclin)
- CLB4 (B-type cyclin)
- ESC4 (Esc4p)
- FYV5 (Fyv5p)
- HDA1 (histone deacetylase)
- HST3 (NAD-dependent histone deacetylase)
- LIG4 (DNA ligase (ATP))
- MEC1 (protein kinase)
- MEX67 (Mex67p)
- NSA1 (ribosome biosynthesis protein)
- PIF1 (DNA helicase)
- RCK2 (serine/threonine protein kinase)
- RCY1 (Rcy1p)
- RPS28B (40S ribosomal protein eS28)
- SMC2 (condensin subunit)

Further genes annotated to more specific terms (8):
CD36_17420, RFA2, CD36_11670, SEN1, RPP2B, CD36_50310, CDC54, TBP1
